glycerol-3-phosphate shuttle
Schizosaccharomyces pombe, Gene Ontology annotations

The process of transferring reducing equivalents from NADH in the cytosol into the mitochondria via glycerol-3-phosphate. Cytosolic glycerol-3-phosphate dehydrogenase uses NADH to convert dihydroxyacetone phosphate (DHAP) to glycerol-3-phosphate (G3P) in the cytosol; G3P then diffuses into the mitochondria where mitochondrial glycerol-3-phosphate dehydrogenase uses FAD to convert G3P back to DHAP; the electrons on the reduced FADH2 are then available for use in the electron transport chain, and DHAP returns to the cytosol to complete the cycle.

Identifier: GO:0006127
Synonyms: glycerol phosphate shuttle; glycerophosphate shuttle
Parent terms: is a NAD+ metabolic process
Aspect: biological process
Evidence codes: IBA biological aspect of ancestor

Genes annotated directly (1):
- gut2 (glycerol-3-phosphate dehydrogenase Gut2): involved in, IBA
